Organism: Homo sapiens
Source: miEAA, GO Annotations indirect mature

microRNAs (352):
hsa-let-7b-5p, hsa-miR-1-3p, hsa-miR-1-5p, hsa-miR-103a-3p, hsa-miR-105-5p, hsa-miR-10a-5p, hsa-miR-1185-5p, hsa-miR-1208, hsa-miR-1227-3p, hsa-miR-1228-3p, hsa-miR-1234-3p, hsa-miR-1237-3p, hsa-miR-124-3p, hsa-miR-1248, hsa-miR-1253, hsa-miR-1273h-3p, hsa-miR-1273h-5p, hsa-miR-1277-5p, hsa-miR-128-3p, hsa-miR-1284, hsa-miR-1285-3p, hsa-miR-1296-5p, hsa-miR-1301-3p, hsa-miR-130b-5p, hsa-miR-1321,
hsa-miR-133a-3p, hsa-miR-133b, hsa-miR-1343-5p, hsa-miR-1470, hsa-miR-148a-3p, hsa-miR-148b-3p, hsa-miR-149-3p, hsa-miR-150-5p, hsa-miR-152-3p, hsa-miR-15a-5p, hsa-miR-15b-5p, hsa-miR-16-5p, hsa-miR-181a-5p, hsa-miR-1825, hsa-miR-1827, hsa-miR-183-3p, hsa-miR-186-3p, hsa-miR-18a-3p, hsa-miR-190a-3p, hsa-miR-1910-3p, hsa-miR-1911-3p, hsa-miR-1913, hsa-miR-1915-5p, hsa-miR-192-5p, hsa-miR-195-5p,
hsa-miR-199a-5p, hsa-miR-199b-5p, hsa-miR-19a-5p, hsa-miR-19b-1-5p, hsa-miR-19b-2-5p, hsa-miR-205-5p, hsa-miR-208a-5p, hsa-miR-208b-5p, hsa-miR-21-5p, hsa-miR-2113, hsa-miR-2114-3p, hsa-miR-214-5p, hsa-miR-215-5p, hsa-miR-216a-5p, hsa-miR-216b-5p, hsa-miR-218-1-3p, hsa-miR-218-5p, hsa-miR-22-3p, hsa-miR-221-5p, hsa-miR-2355-3p, hsa-miR-2355-5p, hsa-miR-24-3p, hsa-miR-2467-3p, hsa-miR-26b-5p, hsa-miR-302a-5p,
hsa-miR-302c-3p, hsa-miR-30b-3p, hsa-miR-30c-1-3p, hsa-miR-30c-2-3p, hsa-miR-3121-5p, hsa-miR-3122, hsa-miR-3124-3p, hsa-miR-3125, hsa-miR-3140-3p, hsa-miR-3145-5p, hsa-miR-3148, hsa-miR-3166, hsa-miR-3183, hsa-miR-3187-5p, hsa-miR-3192-5p, hsa-miR-3194-3p, hsa-miR-32-5p, hsa-miR-324-3p, hsa-miR-329-3p, hsa-miR-335-3p, hsa-miR-335-5p, hsa-miR-338-3p, hsa-miR-339-5p, hsa-miR-342-3p, hsa-miR-345-5p,
hsa-miR-3612, hsa-miR-362-3p, hsa-miR-3621, hsa-miR-3622b-5p, hsa-miR-3650, hsa-miR-3663-5p, hsa-miR-3665, hsa-miR-3678-3p, hsa-miR-3679-5p, hsa-miR-3680-3p, hsa-miR-3689a-3p, hsa-miR-3689b-3p, hsa-miR-3689c, hsa-miR-371a-5p, hsa-miR-371b-3p, hsa-miR-371b-5p, hsa-miR-372-5p, hsa-miR-373-5p, hsa-miR-375-3p, hsa-miR-376a-3p, hsa-miR-377-5p, hsa-miR-378a-5p, hsa-miR-378j, hsa-miR-3913-5p, hsa-miR-3916,
hsa-miR-3919, hsa-miR-3924, hsa-miR-3925-3p, hsa-miR-3937, hsa-miR-3941, hsa-miR-3945, hsa-miR-421, hsa-miR-423-5p, hsa-miR-424-5p, hsa-miR-4253, hsa-miR-4257, hsa-miR-4264, hsa-miR-4272, hsa-miR-4275, hsa-miR-4280, hsa-miR-4284, hsa-miR-4290, hsa-miR-4302, hsa-miR-4432, hsa-miR-4433b-5p, hsa-miR-4452, hsa-miR-4455, hsa-miR-4464, hsa-miR-4469, hsa-miR-4474-3p,
hsa-miR-4496, hsa-miR-450a-1-3p, hsa-miR-450b-5p, hsa-miR-451b, hsa-miR-452-3p, hsa-miR-452-5p, hsa-miR-4530, hsa-miR-455-3p, hsa-miR-455-5p, hsa-miR-4635, hsa-miR-4641, hsa-miR-4643, hsa-miR-4646-3p, hsa-miR-466, hsa-miR-4662a-5p, hsa-miR-4666a-5p, hsa-miR-4667-3p, hsa-miR-4668-5p, hsa-miR-4672, hsa-miR-4676-3p, hsa-miR-4690-3p, hsa-miR-4694-5p, hsa-miR-4697-3p, hsa-miR-4698, hsa-miR-4699-5p,
hsa-miR-4707-3p, hsa-miR-4709-3p, hsa-miR-4709-5p, hsa-miR-4715-3p, hsa-miR-4722-3p, hsa-miR-4723-3p, hsa-miR-4728-3p, hsa-miR-4728-5p, hsa-miR-4731-5p, hsa-miR-4733-3p, hsa-miR-4739, hsa-miR-4742-3p, hsa-miR-4747-3p, hsa-miR-4748, hsa-miR-4753-3p, hsa-miR-4756-5p, hsa-miR-4771, hsa-miR-4782-5p, hsa-miR-4789-3p, hsa-miR-4789-5p, hsa-miR-4797-3p, hsa-miR-483-3p, hsa-miR-484, hsa-miR-488-5p, hsa-miR-490-3p,
hsa-miR-497-5p, hsa-miR-499a-5p, hsa-miR-5003-5p, hsa-miR-5004-5p, hsa-miR-500b-3p, hsa-miR-5011-5p, hsa-miR-502-5p, hsa-miR-507, hsa-miR-508-5p, hsa-miR-5087, hsa-miR-513c-5p, hsa-miR-514b-5p, hsa-miR-516a-3p, hsa-miR-516b-3p, hsa-miR-5189-5p, hsa-miR-518c-5p, hsa-miR-5193, hsa-miR-5196-3p, hsa-miR-5197-3p, hsa-miR-519d-5p, hsa-miR-520f-3p, hsa-miR-548ac, hsa-miR-548as-3p, hsa-miR-548bb-3p, hsa-miR-548d-3p,
hsa-miR-548e-5p, hsa-miR-548h-3p, hsa-miR-548z, hsa-miR-550b-2-5p, hsa-miR-557, hsa-miR-5580-3p, hsa-miR-5586-5p, hsa-miR-5587-5p, hsa-miR-5589-5p, hsa-miR-5685, hsa-miR-5691, hsa-miR-5706, hsa-miR-574-5p, hsa-miR-583, hsa-miR-586, hsa-miR-591, hsa-miR-603, hsa-miR-6072, hsa-miR-6083, hsa-miR-6086, hsa-miR-612, hsa-miR-6124, hsa-miR-616-5p, hsa-miR-619-5p, hsa-miR-636,
hsa-miR-642a-3p, hsa-miR-642a-5p, hsa-miR-642b-3p, hsa-miR-6499-3p, hsa-miR-650, hsa-miR-6506-5p, hsa-miR-6507-3p, hsa-miR-6507-5p, hsa-miR-6508-5p, hsa-miR-651-3p, hsa-miR-6511a-5p, hsa-miR-6513-5p, hsa-miR-6514-3p, hsa-miR-6516-5p, hsa-miR-657, hsa-miR-660-3p, hsa-miR-6727-3p, hsa-miR-6733-3p, hsa-miR-6734-3p, hsa-miR-6740-5p, hsa-miR-6747-3p, hsa-miR-6749-3p, hsa-miR-6752-3p, hsa-miR-676-3p, hsa-miR-6767-3p,
hsa-miR-6769b-3p, hsa-miR-6771-3p, hsa-miR-6772-3p, hsa-miR-6778-3p, hsa-miR-6779-5p, hsa-miR-6780a-5p, hsa-miR-6785-5p, hsa-miR-6787-3p, hsa-miR-6788-5p, hsa-miR-6791-3p, hsa-miR-6799-5p, hsa-miR-6804-5p, hsa-miR-6805-3p, hsa-miR-6806-5p, hsa-miR-6807-5p, hsa-miR-6809-3p, hsa-miR-6811-3p, hsa-miR-6815-3p, hsa-miR-6817-3p, hsa-miR-6818-3p, hsa-miR-6823-3p, hsa-miR-6829-3p, hsa-miR-6836-3p, hsa-miR-6838-3p, hsa-miR-6838-5p,
hsa-miR-6839-5p, hsa-miR-6841-3p, hsa-miR-6845-3p, hsa-miR-6847-3p, hsa-miR-6859-5p, hsa-miR-6860, hsa-miR-6862-5p, hsa-miR-6865-3p, hsa-miR-6867-5p, hsa-miR-6873-3p, hsa-miR-6883-5p, hsa-miR-6886-3p, hsa-miR-6891-3p, hsa-miR-6895-5p, hsa-miR-7-1-3p, hsa-miR-7-2-3p, hsa-miR-7-5p, hsa-miR-7106-3p, hsa-miR-7106-5p, hsa-miR-7107-5p, hsa-miR-7110-3p, hsa-miR-7111-3p, hsa-miR-7113-3p, hsa-miR-7152-3p, hsa-miR-7154-3p,
hsa-miR-7158-5p, hsa-miR-7162-5p, hsa-miR-758-3p, hsa-miR-767-3p, hsa-miR-7702, hsa-miR-7851-3p, hsa-miR-7853-5p, hsa-miR-7977, hsa-miR-8060, hsa-miR-8063, hsa-miR-8064, hsa-miR-8067, hsa-miR-8068, hsa-miR-8073, hsa-miR-8087, hsa-miR-8485, hsa-miR-873-5p, hsa-miR-877-5p, hsa-miR-887-5p, hsa-miR-892c-3p, hsa-miR-9-3p, hsa-miR-92a-3p, hsa-miR-92b-3p, hsa-miR-938, hsa-miR-939-5p,
hsa-miR-942-5p, hsa-miR-98-5p

microRNA set: flagellated sperm motility (GO:0030317)
